microRNA set: GO0007614 short term memory
Species: Mus musculus
Database: miEAA, miRWalk GO mature

microRNAs (9):
mmu-miR-124-3p, mmu-miR-223-3p, mmu-miR-24-3p, mmu-miR-26a-5p, mmu-miR-297a-5p, mmu-miR-30e-5p, mmu-miR-340-5p, mmu-miR-7b-5p, mmu-miR-9-5p
